# spermatogenic failure 26

Organism: Rattus norvegicus
Source: Rat Genome Database disease ontology annotations
Evidence codes: ISO sequence orthology

A spermatogenic failure due to acephalic spermatozoa that is characterized by acephalic spermatozoa due to breakage at the midpiece of the sperm that has material basis in homozygous or compound heterozygous mutation in the TSGA10 gene on chromosome 2q11.2.

Genes annotated directly (1):
- Tsga10 (testis specific 10): ISO from OMIM; ISO from ClinVar PMID:25741868

Identifier: DOID:0111924
Synonyms: SPGF26; TSGA10-RELATED CONDITION
Parent terms: is a autosomal recessive disease; is a male infertility due to acephalic spermatozoa
